Therapeutic Target Database, successful target

Drugs by highest clinical status
Approved: Nirogacestat (modulator)
Preregistration: (S)-FLURBIPROFEN (inhibitor)
Phase 3: Semagacestat (modulator); AMG 386 (inhibitor)
Phase 2: MK-0752 (modulator); BMS-708163 (modulator); CHF-5074 (modulator); RO-4929097 (modulator); AL102; R-flurbiprofen (inhibitor)
Phase 1: SPI-014 (modulator); Begacestat (modulator); NGP 555 (modulator); E2012 (modulator); E-2212 (modulator); PF-06648671 (modulator); GSI-136 (modulator); PF-06648671
Investigative: (5R,6S)-5,6-bis(benzyloxy)cyclohex-2-enone (inhibitor); (5R,6S)-6-(benzyloxy)-5-methoxycyclohex-2-enone (inhibitor); Drug 311951 (inhibitor); Drug 311383 (inhibitor); 1-benzoyl-2-benzyl-1,2-dihydropyridin-3(6H)-one (inhibitor); (2S,3R)-2-(benzyloxy)-3-methoxycyclohexanone (inhibitor); Drug 311952 (inhibitor); Drug 311440 (inhibitor)

Function: Probable subunit of the gamma-secretase complex, an endoprotease complex that catalyzes the intramembrane cleavage of integral proteins such as Notch receptors and APP (beta-amyloid precursor protein). It probably represents a stabilizing cofactor for the presenilin homodimer that promotes the formation of a stable complex. Probably present in a minority of gamma-secretase complexes compared to APH1A.
Synonyms: Presenilin-stabilization factor-like; PSFL; Aph-1beta
Gene: APH1A; APH1B; NCSTN; PSENEN; PSEN1
Target: Gamma-secretase (GS)
